Compounds and their targets, Probes & Drugs
Organism: Homo sapiens
Each line gives the genes, then the name.

FGFR4 (covalent; biochemical pActivity 9.05; cellular pActivity 9.05) -> PD168904
FGFR4 (covalent; biochemical pActivity 9.05; cellular pActivity 9.05) -> PD168917
FGFR4 (covalent; biochemical pActivity 9.1; cellular pActivity 9.1) -> PD168919
FGFR4 (covalent; biochemical pActivity 9.22; cellular pActivity 9.22) -> PD168935
FGFR4 (covalent; biochemical pActivity 9.4; cellular pActivity 9.4) -> FGFR4-IN-1
FGFR4 (covalent; biochemical pActivity 9.4; cellular pActivity 9.4) -> PD168914
FGFR4 (covalent; biochemical pActivity 9.52; cellular pActivity 9.52) -> PD168916
FGFR4 (covalent; biochemical pActivity 9.7; cellular pActivity 9.7) -> PD168933
FGFR4 (inhibitor, antagonist; covalent; biochemical pActivity 8.72; cellular pActivity 8.3; drug target) -> roblitinib
FGFR4 (inhibitor; biochemical pActivity 8.07) -> IRPAGRATINIB
FGFR4 (inhibitor; covalent; biochemical pActivity 7.35) -> PD194127
FGFR4 (inhibitor; covalent; biochemical pActivity 7.39; cellular pActivity 7.5) -> PD195102
FGFR4 (inhibitor; covalent; biochemical pActivity 8.07) -> PD134451
FGFR4 (inhibitor; covalent; biochemical pActivity 8.4); FGFR1 (inhibitor; covalent; biochemical pActivity 5.36) -> PD134452
FGFR4 (inhibitor; covalent; biochemical pActivity 8.54) -> PD134455
FGFR4 (inhibitor; covalent; biochemical pActivity 9.4) -> PD168869
FHIT (biochemical pActivity 5.59) -> AP4A
FHIT (biochemical pActivity 7.07) -> PD150594
FHIT (inhibitor) -> fructose
FHIT (inhibitor) -> Adenosine Monotungstate
FHIT (inhibitor) -> Ado-P-Ch2-P-Ps-Ado
FHUD (antagonist) -> Gallichrome
FHUD (binding agent) -> Tetraferric tricitrate decahydrate
FIB20_00970/GAN59_06275/GAN91_09215/KQP59_24205 (inhibitor; covalent) -> PD193802
FIMH (biochemical pActivity 5.64) -> Alpha-D-Mannose
FIMH (biochemical pActivity 5.64); LECB (biochemical pActivity 4.28); BCAM0186 (cellular pActivity 5.13) -> D-mannose
FKBP1A (binding agent) -> GPI-1485
FKBP1A (biochemical pActivity 4.82); AMPC (biochemical pActivity 5.5) -> WAY-380153
FKBP1A (biochemical pActivity 5.33) -> PD216925
FKBP1A (biochemical pActivity 5.6) -> PD217106
FKBP1A (biochemical pActivity 5.82) -> PD216845
FKBP1A (biochemical pActivity 8.0) -> FK506
FKBP1A (biochemical pActivity 8.74) -> AP1867
FKBP1A (cellular pActivity 9.52) -> V 10367
FKBP1A (cellular pActivity 9.57) -> RC32
FKBP1A (inhibitor) -> PD006484
FKBP1A (inhibitor) -> FKB-001
FKBP1A (inhibitor) -> L-709,587
FKBP1A (inhibitor) -> Methyl Methylsulfinylmethyl Sulfide
FKBP1A (inhibitor); PPARD (inhibitor) -> Heptyl glucoside
